Gene set: Transport Of Nucleotide Sugars R-HSA-727802
Species: Homo sapiens
Database: Enrichr library Reactome 2022
Set type: genes taking part in a curated pathway
Resource: https://reactome.org/download-data

Genes (9):
SLC35A3 SLC35D2 SLC35B3 SLC35A1 SLC35B4 SLC35A2 SLC35D1 SLC35C1 SLC35B2
